Organism: Sus scrofa
Source: Gene Ontology annotations
Aspect: biological process
Evidence codes: IBA biological aspect of ancestor; IEA electronic annotation

Genes annotated directly (3):
- DNA2 (DNA replication helicase/nuclease 2): involved in, IEA
- FEN1 (flap structure-specific endonuclease 1): involved in, IEA
- RNASEH1 (ribonuclease H1): involved in, IBA

GO term: DNA replication, removal of RNA primer
Removal of the Okazaki RNA primer from the lagging strand of replicating DNA, by a combination of the actions of DNA polymerase, DNA helicase and an endonuclease.
Identifier: GO:0043137
Synonyms: Okazaki initiator RNA removal
Parent terms: is a RNA catabolic process; part of DNA replication
